obstructive sleep apnea
Danio rerio, Alliance of Genome Resources disease annotations

A sleep apnea that is characterized by repeated collapse and obstruction of the upper airway during sleep, which results in reduced airflow (hypopnea) or complete airflow cessation (apnea), oxygen desaturation, and arousals from sleep.

Identifier: DOID:0050848
Synonyms: obstructive sleep apneas; obstructive sleep apnea syndrome; OSAHS; Sleep Apnea Hypopnea Syndrome; upper airway resistance sleep apnea syndrome
Parent terms: is a sleep apnea
Evidence codes: IEA electronic annotation

Associated genes (74):
- ace (angiotensin I converting enzyme (peptidyl-dipeptidase A) 1): implicated via orthology, IEA based on ACE (Hsa)
- adrb1 (adrenoceptor beta 1): implicated via orthology, IEA based on ADRB1 (Hsa)
- apcs (amyloid P component, serum): implicated via orthology, IEA based on CRP (Hsa)
- appa (amyloid beta precursor protein a): marker via orthology, IEA based on APP (Hsa)
- appb (amyloid beta precursor protein b): marker via orthology, IEA based on APP (Hsa)
- bdnf (brain derived neurotrophic factor): implicated via orthology, IEA based on BDNF (Hsa)
- bmp7a (bone morphogenetic protein 7a): implicated via orthology, IEA based on Bmp7 (Mmu)
- bmp7b (bone morphogenetic protein 7b): implicated via orthology, IEA based on Bmp7 (Mmu)
- ccl35.1 (chemokine (C-C motif) ligand 35, duplicate 1): marker via orthology, IEA based on CCL5 (Hsa)
- ccl35.2 (chemokine (C-C motif) ligand 35, duplicate 2): marker via orthology, IEA based on CCL5 (Hsa)
- ccl38.1 (chemokine (C-C motif) ligand 38, duplicate 1): marker via orthology, IEA based on CCL2 (Hsa)
- ccl38.6 (chemokine (C-C motif) ligand 38, duplicate 6): marker via orthology, IEA based on CCL2 (Hsa)
- crp3 (C-reactive protein 3): implicated via orthology, IEA based on CRP (Hsa)
- crp4 (C-reactive protein 4): implicated via orthology, IEA based on CRP (Hsa)
- crp5 (c-reactive protein, pentraxin-related 5): implicated via orthology, IEA based on CRP (Hsa)
- crp6 (C-reactive protein 6): implicated via orthology, IEA based on CRP (Hsa)
- crp7 (C-reactive protein 7): implicated via orthology, IEA based on CRP (Hsa)
- ctss1 (cathepsin S, ortholog 1): marker via orthology, IEA based on CTSS (Hsa)
- ctss2.1 (cathepsin S, ortholog2, tandem duplicate 1): marker via orthology, IEA based on CTSS (Hsa)
- ctss2.2 (cathepsin S, ortholog 2, tandem duplicate 2): marker via orthology, IEA based on CTSS (Hsa)
- ctssl (cathepsin S, like): marker via orthology, IEA based on CTSS (Hsa)
- cxcl8b.3 (C-X-C motif chemokine ligand 8b, tandem duplicate 3): marker via orthology, IEA based on CXCL6 (Hsa)
- cyba (cytochrome b-245 alpha chain): marker via orthology, IEA based on CYBA (Hsa)
- cysltr1 (cysteinyl leukotriene receptor 1): marker via orthology, IEA based on CYSLTR1 (Hsa)
- cysltr2a (cysteinyl leukotriene receptor 2a): marker via orthology, IEA based on CYSLTR2 (Hsa)
- cysltr2b (cysteinyl leukotriene receptor 2b): marker via orthology, IEA based on CYSLTR2 (Hsa)
- edn1 (endothelin 1): marker via orthology, IEA based on EDN1 (Hsa), Edn1 (Rno) | implicated via orthology, IEA based on EDN1 (Hsa)
- ednraa (endothelin receptor type Aa): implicated via orthology, IEA based on EDNRA (Hsa) | marker via orthology, IEA based on Ednra (Rno)
- ednrab (endothelin receptor type Ab): implicated via orthology, IEA based on EDNRA (Hsa) | marker via orthology, IEA based on Ednra (Rno)
- gc (GC vitamin D binding protein): implicated via orthology, IEA based on GC (Hsa)
- ghrh (growth hormone releasing hormone): marker via orthology, IEA based on GHRH (Hsa)
- ghrl (ghrelin and obestatin prepropeptide): marker via orthology, IEA based on Ghrl (Rno)
- hbba2 (hemoglobin, beta adult 2): implicated via orthology, IEA based on HBB (Hsa)
- hcrt (hypocretin neuropeptide precursor): marker via orthology, IEA based on HCRT (Hsa)
- hmox1a (heme oxygenase 1a): marker via orthology, IEA based on HMOX1 (Hsa)
- hmox1b (heme oxygenase 1b): marker via orthology, IEA based on HMOX1 (Hsa)
- hp (haptoglobin): marker via orthology, IEA based on HP (Hsa)
- icam3 (intercellular adhesion molecule 3): marker via orthology, IEA based on ICAM1 (Hsa)
- il10 (interleukin 10): marker via orthology, IEA based on Il10 (Rno)
- il1b (interleukin 1, beta): marker via orthology, IEA based on IL1B (Hsa), Il1b (Rno)
- il1rl1 (interleukin 1 receptor-like 1): marker via orthology, IEA based on IL1RL1 (Hsa)
- il6 (interleukin 6 (interferon, beta 2)): marker via orthology, IEA based on IL6 (Hsa)
- lepa (leptin a): marker via orthology, IEA based on LEP (Hsa)
- lepb (leptin b): marker via orthology, IEA based on LEP (Hsa)
- lepr (leptin receptor): implicated via orthology, IEA based on LEPR (Hsa)
- ltc4s (leukotriene C4 synthase): marker via orthology, IEA based on LTC4S (Hsa)
- mapta (microtubule-associated protein tau a): marker via orthology, IEA based on MAPT (Hsa)
- maptb (microtubule-associated protein tau b): marker via orthology, IEA based on MAPT (Hsa)
- mmp9 (matrix metallopeptidase 9): implicated via orthology, IEA based on MMP9 (Hsa) | marker via orthology, IEA based on MMP9 (Hsa)
- ngfa (nerve growth factor a (beta polypeptide)): marker via orthology, IEA based on NGF (Hsa)
- ngfb (nerve growth factor b (beta polypeptide)): marker via orthology, IEA based on NGF (Hsa)
- nos2a (nitric oxide synthase 2a, inducible): marker via orthology, IEA based on NOS2 (Hsa)
- nos2b (nitric oxide synthase 2b, inducible): marker via orthology, IEA based on NOS2 (Hsa)
- nr3c1 (nuclear receptor subfamily 3, group C, member 1 (glucocorticoid receptor)): marker via orthology, IEA based on NR3C1 (Hsa)
- nrg1 (neuregulin 1): implicated via orthology, IEA based on NRG1 (Hsa)
- ntrk1 (neurotrophic tyrosine kinase, receptor, type 1): marker via orthology, IEA based on NTRK1 (Hsa)
- pla2g7 (phospholipase A2, group VII (platelet-activating factor acetylhydrolase, plasma)): marker via orthology, IEA based on PLA2G7 (Hsa)
- ptgs2a (prostaglandin-endoperoxide synthase 2a): marker via orthology, IEA based on PTGS2 (Hsa)
- ptgs2b (prostaglandin-endoperoxide synthase 2b): marker via orthology, IEA based on PTGS2 (Hsa)
- ptx3a (pentraxin 3, long a): marker via orthology, IEA based on PTX3 (Hsa)
- ptx3b (pentraxin 3, long b): marker via orthology, IEA based on PTX3 (Hsa)
- rela (RELA proto-oncogene, NF-kB subunit a): marker via orthology, IEA based on RELA (Hsa)
- serpine1 (serpin peptidase inhibitor, clade E (nexin, plasminogen activator inhibitor type 1), member 1): marker via orthology, IEA based on SERPINE1 (Hsa)
- sftpba (surfactant protein Ba): marker via orthology, IEA based on SFTPB (Hsa)
- sftpbb (surfactant protein Bb): marker via orthology, IEA based on SFTPB (Hsa)
- slc6a4a (solute carrier family 6 member 4a): implicated via orthology, IEA based on SLC6A4 (Hsa)
- slc6a4b (solute carrier family 6 member 4b): implicated via orthology, IEA based on SLC6A4 (Hsa)
- tardbpa (TAR DNA binding protein a): marker via orthology, IEA based on TARDBP (Hsa)
- tardbpb (TAR DNA binding protein b): marker via orthology, IEA based on TARDBP (Hsa)
- tnfa (tumor necrosis factor a (TNF superfamily, member 2)): marker via orthology, IEA based on TNF (Hsa) | implicated via orthology, IEA based on TNF (Hsa)
- tnfb (tumor necrosis factor b (TNF superfamily, member 2)): implicated via orthology, IEA based on TNF (Hsa) | marker via orthology, IEA based on TNF (Hsa)
- tnfrsf1a (tumor necrosis factor receptor superfamily, member 1a): marker via orthology, IEA based on TNFRSF1A (Hsa)
- vdra (vitamin D receptor a): implicated via orthology, IEA based on VDR (Hsa)
- vdrb (vitamin D receptor b): implicated via orthology, IEA based on VDR (Hsa)
